UMP kinase activity
Macaca mulatta, Gene Ontology annotations

Catalysis of the reaction: ATP + UMP = ADP + UDP.

Identifier: GO:0033862
Parent terms: is a nucleoside monophosphate kinase activity
Aspect: molecular function
Evidence codes: IBA biological aspect of ancestor; IEA electronic annotation

Genes annotated directly (3):
- CMPK1 (cytidine/uridine monophosphate kinase 1): enables, IBA; IEA
- AK9 (adenylate kinase 9): enables, IBA
- CMPK2 (cytidine/uridine monophosphate kinase 2): enables, IEA
